# GO0002551 mast cell chemotaxis

Organism: Mus musculus
Source: miEAA, miRWalk GO mature

microRNAs (5):
mmu-miR-124-3p, mmu-miR-221-3p, mmu-miR-222-3p, mmu-miR-149-5p, mmu-miR-494-3p
